Organism: Caenorhabditis elegans
Source: Alliance of Genome Resources disease annotations
Evidence codes: IEA electronic annotation

Associated genes (1):
- hex-1 (Beta-hexosaminidase A): implicated via orthology, IEA based on HEXB (Hsa), Hexb (Mmu)

Disease: Sandhoff disease
A GM2 gangliosidosis that is characterized by an accumulation of GM2 gangliosides, particularly in neurons, and that has material basis in mutation in the beta subunit of hexosaminidase (HEXB) on chromosome 5q13.
Identifier: DOID:3323
Synonyms: adult Sandhoff disease; beta-hexosaminidase-beta-subunit deficiencies; beta Hexosaminidase beta Subunit Deficiency; gangliosidosis G(M2), type II; Gangliosidosis, GM2, type II (Sandhoff or variant 0); GM2 Gangliosidosis, Type 2
Parent terms: is a GM2 gangliosidosis
